# Cancer Cell Lymph Node Human

Organism: Homo sapiens
Source: Enrichr library CellMarker 2024
Set type: marker genes of a cell type
Resource: http://bio-bigdata.hrbmu.edu.cn/CellMarker/

Genes (10):
- CD79A (CD79a molecule)
- CR2 (complement C3d receptor 2)
- FUT4 (fucosyltransferase 4)
- MS4A1 (membrane spanning 4-domains A1)
- PDCD1 (programmed cell death 1)
- PDLIM7 (PDZ and LIM domain 7)
- POU2AF1 (POU class 2 homeobox associating factor 1)
- PTPRC (protein tyrosine phosphatase receptor type C)
- SLC22A2 (solute carrier family 22 member 2)
- TNFRSF8 (TNF receptor superfamily member 8)
